GO term: NAADP-sensitive calcium-release channel activity
Species: Gallus gallus
Database: Gene Ontology annotations
Description: Enables the transmembrane transfer of a calcium ion by a channel that opens when nicotinic acid adenine dinucleotide phosphate (NAADP) has been bound by the channel complex or one of its constituent parts.
Identifier: GO:0072345
Parent terms: is a intracellularly gated calcium channel activity
Aspect: molecular function
Evidence codes: IBA biological aspect of ancestor; IEA electronic annotation

Genes annotated directly (4):
- TPCN2 (two pore segment channel 2): enables, IEA
- MCOLN1 (mucolipin 1): enables, IBA
- CATSPER4 (cation channel sperm associated 4): enables, IEA
- MCOLN2 (mucolipin 2): enables, IBA
